Organism: Homo sapiens
Source: Human Phenotype Ontology gene annotations

Genes with this phenotype in their diseases (5):
- PCK1 (phosphoenolpyruvate carboxykinase 1): Phosphoenolpyruvate carboxykinase deficiency (ORPHA:2880, frequent)
- FBXL4 (F-box and leucine rich repeat protein 4): mitochondrial DNA depletion syndrome 13 (OMIM:615471, 1/1)
- COX18 (cytochrome c oxidase assembly factor COX18): mitochondrial complex IV deficiency nuclear type 25 (OMIM:621487, 1/1)
- PCK2 (phosphoenolpyruvate carboxykinase 2, mitochondrial): Phosphoenolpyruvate carboxykinase deficiency (ORPHA:2880, frequent)
- FH (fumarate hydratase): Fumaric aciduria (ORPHA:24, occasional); fumaric aciduria (OMIM:606812, 1/1)

Phenotype: Elevated urine fumaric acid level
The concentration of fumaric acid in the urine, normalized for urine concentration, is above the upper limit of normal.
Identifier: HP:0034648
Synonyms: Elevated urine fumarate level
Parent terms: is a Elevated urinary dicarboxylic acid level
